hepoxilin A3 synthase activity (GO:0051120)
Mus musculus, miEAA, GO Annotations indirect mature

microRNAs (1):
- mmu-miR-181b-1-3p
